# WP_DRAVET_SYNDROME_SCN1A_A1783V_POINT_MUTATION_MODEL

Organism: Mus musculus
Source: MSigDB 2026.2.Mm, WikiPathways

Dravet syndrome Scn1a A1783V point mutation model

Members (73):
Akt1, Cacna1a, Cacna1b, Cacna2d3, Cacnb1, Cacnb3, Cacnb4, Camk2a, Chd2, Ctps2, Epb41l3, Fgf13, Gabbr1, Gabbr2, Gabra1, Gabra2, Gabra3, Gabra4, Gabrb1, Gabrb3, Gad1, Gad2, Gfap, Gls, Glul,
Gria1, Gria3, Gria4, Grin1, Grin2a, Grm3, Kcna2, Kcnj10, Kcnj3, Kcnj9, Kdr, Ldha, Ldhb, Maoa, Maob, Mapk11, Mapkap1, Mlst8, Mtor, Nfkb1, Pcdh19, Pik3ca, Ppp1r1b, Prr5, Prr5l,
Rasgrf1, Rictor, Scn1a, Scn1b, Scn2b, Scn3a, Scn3b, Scn4b, Slc12a5, Slc16a1, Slc16a7, Slc17a7, Slc1a2, Slc1a3, Slc2a1, Slc2a3, Slc38a3, Slc6a1, Stx16, Stx8, Stxbp1, Stxbp3, Tnf

Exact source: WP5298
